PMC7564075 F4
Homo sapiens, Enrichr library PFOCR Pathways 2023

Study: PMC7564075
Set type: genes read from a pathway figure of a published paper
Resource: https://pfocr.wikipathways.org/

Genes (17):
- RTN4R (reticulon 4 receptor)
- LIMK1 (LIM domain kinase 1)
- RDX (radixin)
- JUN (Jun proto-oncogene, AP-1 transcription factor subunit)
- NTS (neurotensin)
- NTF4 (neurotrophin 4)
- BDNF (brain derived neurotrophic factor)
- RHOA (ras homolog family member A)
- TRAF6 (TNF receptor associated factor 6)
- NRAS (NRAS proto-oncogene, GTPase)
- BRAF (B-Raf proto-oncogene, serine/threonine kinase)
- NTF3 (neurotrophin 3)
- NGF (nerve growth factor)
- SORT1 (sortilin 1)
- MSN (moesin)
- EZR (ezrin)
- GRB2 (growth factor receptor bound protein 2)
